# nuclear type mitochondrial complex I deficiency 26

Organism: Homo sapiens
Source: Alliance of Genome Resources disease annotations
Evidence codes: IAGP association of genotype and phenotype

A nuclear type mitochondrial complex I deficiency that has material basis in homozygous or compound heterozygous mutation in the NDUFA9 gene on chromosome 12p13.32.

Associated genes (1):
- NDUFA9 (NADH:ubiquinone oxidoreductase subunit A9): implicated, IAGP

Identifier: DOID:0112086
Synonyms: MC1DN26
Parent terms: is a autosomal recessive disease; is a nuclear type mitochondrial complex I deficiency
